Horseshoe Kidney
Homo sapiens, Enrichr library DisGeNET

Set type: genes associated with a disease
Resource: https://www.disgenet.org

Genes (29):
- POR (cytochrome p450 oxidoreductase)
- HRAS (HRas proto-oncogene, GTPase)
- THOC6 (THO complex subunit 6)
- CWC27 (CWC27 spliceosome associated cyclophilin)
- FANCC (FA complementation group C)
- STRA6 (signaling receptor and transporter of retinol STRA6)
- PORCN (porcupine O-acyltransferase)
- CCNQ (cyclin Q)
- FANCA (FA complementation group A)
- SEMA3E (semaphorin 3E)
- FANCD2 (FA complementation group D2)
- RBM10 (RNA binding motif protein 10)
- SNRPB (small nuclear ribonucleoprotein polypeptides B and B1)
- KRAS (KRas proto-oncogene, GTPase)
- ESCO2 (establishment of sister chromatid cohesion N-acetyltransferase 2)
- GJB2 (gap junction protein beta 2)
- TCTN3 (tectonic family member 3)
- SON (SON DNA and RNA binding protein)
- NRAS (NRAS proto-oncogene, GTPase)
- SC5D (sterol-C5-desaturase)
- RBM8A (RNA binding motif protein 8A)
- CHD7 (chromodomain helicase DNA binding protein 7)
- EGFR (epidermal growth factor receptor)
- CCBE1 (collagen and calcium binding EGF domains 1)
- DKC1 (dyskerin pseudouridine synthase 1)
- SALL4 (spalt like transcription factor 4)
- MNX1 (motor neuron and pancreas homeobox 1)
- CFAP418 (cilia and flagella associated protein 418)
- FANCE (FA complementation group E)
